lung cancer upregulated
Homo sapiens, miEAA, Published Diseases mature

microRNAs (159):
hsa-let-7d-3p, hsa-let-7e-3p, hsa-miR-105-3p, hsa-miR-1180-3p, hsa-miR-1207-5p, hsa-miR-1225-5p, hsa-miR-1226-3p, hsa-miR-1227-3p, hsa-miR-1228-5p, hsa-miR-1231, hsa-miR-1236-3p, hsa-miR-1249-3p, hsa-miR-1252-5p, hsa-miR-125a-3p, hsa-miR-125a-5p, hsa-miR-125b-1-3p, hsa-miR-125b-5p, hsa-miR-126-5p, hsa-miR-1260a, hsa-miR-1261, hsa-miR-1262, hsa-miR-1269a, hsa-miR-1275, hsa-miR-128-3p, hsa-miR-1281,
hsa-miR-129-1-3p, hsa-miR-1290, hsa-miR-1303, hsa-miR-130b-5p, hsa-miR-132-5p, hsa-miR-1321, hsa-miR-133b, hsa-miR-135a-3p, hsa-miR-135a-5p, hsa-miR-135b-5p, hsa-miR-138-5p, hsa-miR-142-3p, hsa-miR-145-5p, hsa-miR-1469, hsa-miR-151a-3p, hsa-miR-154-5p, hsa-miR-16-2-3p, hsa-miR-181a-2-3p, hsa-miR-185-5p, hsa-miR-186-5p, hsa-miR-18a-3p, hsa-miR-1908-5p, hsa-miR-1909-5p, hsa-miR-1911-5p, hsa-miR-1914-3p,
hsa-miR-192-5p, hsa-miR-193a-5p, hsa-miR-193b-3p, hsa-miR-193b-5p, hsa-miR-194-3p, hsa-miR-194-5p, hsa-miR-197-3p, hsa-miR-199a-5p, hsa-miR-199b-5p, hsa-miR-19b-3p, hsa-miR-202-3p, hsa-miR-204-5p, hsa-miR-206, hsa-miR-215-5p, hsa-miR-223-3p, hsa-miR-224-5p, hsa-miR-23a-3p, hsa-miR-23b-3p, hsa-miR-25-5p, hsa-miR-26a-1-3p, hsa-miR-26b-3p, hsa-miR-27a-5p, hsa-miR-28-3p, hsa-miR-296-3p, hsa-miR-297,
hsa-miR-29a-3p, hsa-miR-29a-5p, hsa-miR-29b-1-5p, hsa-miR-29c-5p, hsa-miR-302a-3p, hsa-miR-302b-5p, hsa-miR-302c-3p, hsa-miR-302c-5p, hsa-miR-302d-3p, hsa-miR-302f, hsa-miR-30a-5p, hsa-miR-30c-1-3p, hsa-miR-30d-5p, hsa-miR-324-3p, hsa-miR-325, hsa-miR-328-3p, hsa-miR-330-5p, hsa-miR-331-3p, hsa-miR-337-3p, hsa-miR-339-5p, hsa-miR-342-5p, hsa-miR-346, hsa-miR-34a-5p, hsa-miR-34b-5p, hsa-miR-365a-3p,
hsa-miR-373-3p, hsa-miR-378a-5p, hsa-miR-379-3p, hsa-miR-380-3p, hsa-miR-409-3p, hsa-miR-423-3p, hsa-miR-423-5p, hsa-miR-425-3p, hsa-miR-432-5p, hsa-miR-483-3p, hsa-miR-484, hsa-miR-491-5p, hsa-miR-498-5p, hsa-miR-499a-5p, hsa-miR-518c-5p, hsa-miR-518f-3p, hsa-miR-519c-5p, hsa-miR-539-5p, hsa-miR-541-5p, hsa-miR-548i, hsa-miR-548m, hsa-miR-551b-5p, hsa-miR-552-3p, hsa-miR-574-3p, hsa-miR-576-3p,
hsa-miR-576-5p, hsa-miR-580-3p, hsa-miR-582-3p, hsa-miR-589-3p, hsa-miR-589-5p, hsa-miR-605-5p, hsa-miR-616-3p, hsa-miR-619-3p, hsa-miR-622, hsa-miR-624-3p, hsa-miR-624-5p, hsa-miR-625-5p, hsa-miR-629-3p, hsa-miR-658, hsa-miR-659-3p, hsa-miR-664a-3p, hsa-miR-668-3p, hsa-miR-675-5p, hsa-miR-708-5p, hsa-miR-744-3p, hsa-miR-744-5p, hsa-miR-765, hsa-miR-766-3p, hsa-miR-877-3p, hsa-miR-877-5p,
hsa-miR-885-3p, hsa-miR-885-5p, hsa-miR-892a, hsa-miR-92b-3p, hsa-miR-92b-5p, hsa-miR-93-3p, hsa-miR-939-5p, hsa-miR-942-5p, hsa-miR-943
